SU11652
Homo sapiens, DSigDB

Evidence: PubChem bioassay activity

Targets (10):
- NEK2 (NIMA related kinase 2)
- PAK4 (p21 (RAC1) activated kinase 4)
- PAK6 (p21 (RAC1) activated kinase 6)
- SLK (STE20 like kinase)
- STK16 (serine/threonine kinase 16)
- PAK5 (p21 (RAC1) activated kinase 5)
- PIM1 (Pim-1 proto-oncogene, serine/threonine kinase)
- MAP3K5 (mitogen-activated protein kinase kinase kinase 5)
- CSNK1G1 (casein kinase 1 gamma 1)
- CSNK1G2 (casein kinase 1 gamma 2)
